Organism: Drosophila melanogaster
Source: Alliance of Genome Resources disease annotations
Evidence codes: IEA electronic annotation

Associated genes (1):
- ft (fat): implicated, CEC (P{TRiP.HMS00932}unspecified) PMID:28488382; CEC (P{KK101190}unspecified) PMID:28488382 | implicated via orthology, IEA based on FAT4 (Hsa)

Disease: Van Maldergem syndrome 2
A Van Malergem syndrome that has material basis in homozygous or compound heterozygous mutation in the FAT4 gene on chromosome 4q28.
Identifier: DOID:0080586
Synonyms: VMLDS2
Parent terms: is a Van Maldergem syndrome
